Disease: primary ciliary dyskinesia 5
Species: Homo sapiens
Database: GenCC gene-disease validity submissions
Identifier: MONDO:0012088

Genes (1):
- HYDIN (HYDIN axonemal central pair apparatus protein): moderate (autosomal recessive, Ambry Genetics); definitive (autosomal recessive, ClinGen) PMID:12719380 PMID:14985390; strong (autosomal recessive, Labcorp Genetics (formerly Invitae)) PMID:23022101 PMID:27637300; definitive (autosomal recessive, G2P) PMID:14985390 PMID:23022101; 1 more
